GO term: bounding membrane of organelle
Species: Saccharomyces cerevisiae S288C
Database: Gene Ontology annotations
Description: The lipid bilayer that forms the outer-most layer of an organelle.
Identifier: GO:0098588
Parent terms: is a organelle membrane
Child terms with annotated genes: Golgi membrane (185); vacuolar membrane (297); endosome membrane (115); transport vesicle membrane (36); Golgi-associated vesicle membrane (27); coated vesicle membrane (52); endocytic vesicle membrane (4); rough endoplasmic reticulum membrane (11); microbody membrane (44); organelle outer membrane (131); cis-Golgi network membrane (5); endoplasmic reticulum-Golgi intermediate compartment membrane (2)
Aspect: cellular component
Further genes annotated only to more specific terms: 664
Evidence codes: IEA electronic annotation

Genes annotated directly: located in, IEA (20):
CHC1, FAB1, HES1, KES1, LST8, NYV1, PEP3, PEP5, PEP7, PIB1, PIB2, SEC22, VAM6, VPS16, VPS27, VPS41, VPS45, VPS8, VTI1, YKT6
